Organism: Mus musculus
Source: Alliance of Genome Resources disease annotations
Evidence codes: IEA electronic annotation; TAS traceable author statement

Associated genes (1):
- Dcn (decorin): implicated, TAS (Tg(CAG-cat,-Dcn*)#Debi) PMID:21893019 | implicated via orthology, IEA based on DCN (Hsa)

Disease: congenital stromal corneal dystrophy
A stromal dystrophy that is characterized by the presence of bilateral corneal opacities that can be seen at or shortly after birth.
Identifier: DOID:0060445
Synonyms: congenital hereditary stromal dystrophy; congenital hereditary stromal dystrophy of the cornea; congenital stromal dystrophy of the cornea; CSCD; DCN-RELATED CONDITION; decorin-associated congenital stromal corneal dystrophy
Parent terms: is a stromal dystrophy; is a physical disorder
